# MP_ABNORMAL_RETINA_LAYER_MORPHOLOGY

Organism: Mus musculus
Source: MSigDB 2026.2.Mm, Mammalian Phenotype Ontology

any structural anomaly of any of the layers that make up the retina

Members (534):
Sod1, Pde6g, Gnat2, Serpinf1, Prpf31, Lmo7, Rpgrip1, Cd36, Prkcq, Gngt2, Rho, Bbs10, Agtpbp1, Rlbp1, Ldlr, Nup62, Gins4, Pcare, Enkd1, Ftsj1, Epg5, Alcam, Efemp1, Prr35, Poglut1,
Ctsh, Bloc1s5, Mab21l2, Slc1a3, Tmem138, Fos, Prcd, Pde6c, Rom1, Hkdc1, Yipf5, Mtcl2, Lrp5, Tas2r102, Cep290, Synrg, Tead1, Prpf3, Ctns, Thra, Prpf8, Csk, Unc119, Rimoc1, Naglu,
Grk1, Cnga1, Hs6st1, Cep63, Nr2e1, Bmp4, Gdf11, Pacsin1, Elovl4, Gphn, Kitl, Plxna4, Aif1l, Mif4gd, Mcoln1, Aifm1, Syne2, Fbxw9, Dcaf7, Csnk2a1, Slc9a8, Taco1, Tgfb2, Cyp4v3, Lyst,
Tulp1, Cp, Thrb, Mettl23, Lztfl1, Nr1h2, Puf60, Ush2a, Cd46, Opa1, Optn, Gas1, Prdm13, Rras2, Gnat1, Chm, Tmem161b, Atp1b2, Dab1, Neurod1, Pax2, Whrn, Arhgap25, Mfsd8, Rpl24,
Ndp, Fam161a, Mpp2, Arl2bp, Trim44, Zfp395, Ift56, Hnrnpab, Zfpl1, Dcc, Erc2, Rp1, Oat, Kxd1, Sirt6, Bbs12, Sdccag8, Wdr81, Opn1sw, Atf6, Bsg, Itgb8, Jcad, Ccdc66, Stk38,
Cdkn2a, Gnptab, Slc1a1, Sirpa, Agpat3, Pcif1, Barhl2, Gnb1, Chd7, Pdgfc, Ercc1, Pitx3, Impdh1, Cidea, Cerkl, Ttc8, E2f1, Rpusd2, Adrb2, Cwc27, Ntrk2, Dbnl, Hmga1, Trpm1, Hr,
Ncam1, Cfap418, Sparc, Gdf5, Irf3, Lhfpl2, Bbs4, Uchl3, Dct, Bmpr1b, Vax2, Ccdc181, Mdm1, Sox30, Nectin1, Ptf1a, Ambra1, Clpsl2, Slc7a14, Nmnat1, Epas1, Hps4, Pank2, Fkrp, Ap1ar,
Tgfbi, Wipi2, Fscb, Usp45, Cngb3, Lama1, Scrib, Nudt5, Igfbp3, Trib2, Vps37d, Myrf, Cln8, Ngfr, Gjd2, Gt(ROSA)26Sor, Ptprf, Tmem135, Cx3cr1, Dtnbp1, Slc4a7, Slc6a6, Ctnna1, Foxg1, Rab28,
Med1, Rnf44, Rab23, Slc25a46, Ahi1, Irx6, Dnd1, Otx2, Hps5, Pde6a, Pitx2, Sun1, Hibadh, Impg2, Il6, Ctsd, Eif4h, Gja10, Grn, Polr1a, Clcc1, Aspa, Nectin3, Slc38a8, Opn4,
Best1, Aak1, Cngb1, Yap1, Trim59, Foxf2, Nek1, Iqcb1, Ttpa, Cldn12, Nphp4, Hbs1l, Map1b, Pknox1, Rs1, Clcn7, Tpcn2, Supt20, Opa3, Rps6kc1, Sag, Lemd2, Spata7, Rspo1, Mapk8,
Mdh1b, Six6, Cep250, Hs2st1, Prg2, Fat1, Egflam, Plxna2, Ccr2, Sptssb, Atxn7, Guca1a, Mcph1, Tub, Parp1, Cep78, Trappc6a, Zfp871, Ppt2, Sh3pxd2b, Fst, Ccnd1, Prickle3, Hadha, Alms1,
Lrit3, Nr1d1, Zfp592, Gstz1, Slc24a5, Mir124a-1hg, Ntrk3, Dram2, Hsp90aa1, Sirt1, Casp3, Cnga3, Eml2, Pkia, Serpinc1, Prom1, Epor, Bloc1s4, Rp2, Sort1, Rap1gap2, Tenm2, Arl6, Cpap, Bhlhe22,
Ptpn13, Gpr143, Hmmr, Col2a1, Pfdn5, Phlpp1, Lca5, Rnf38, Rbp1, Arl6ip6, Klf12, Rbp3, Ube3b, Asic3, Gnb3, Zbtb5, Panx1, Mirc35hg, Kcnb1, Ten1, Tfap2a, Pxdn, Rdh12, Cdkn1b, Zfp580,
Pomgnt1, Phactr4, Arsg, mt-Nd6, Pou4f2, Ttll5, Nrl, L1cam, Pde4dip, Ckap5, Ino80d, Tmem106b, Rsbn1l, Mef2d, Slc44a1, Rorb, Ubb, Tubgcp4, Adam9, Emg1, Mccc1, Gnpat, Slc4a5, Stra6, Cep19,
Porcn, Rundc3a, Cabp4, Ahr, Cstb, Crx, Dazap2, Bsn, Prph2, Foxn4, Sox2, Atp8a2, Ints15, Rpe65, Trp53bp2, Nxnl2, Gucy2e, Impg1, Bbs1, Tmem218, Tnrc18, Dapl1, Cacna2d4, Myo7a, Cox14,
Ins2, Zmym2, Gkap1, Mboat4, Fasl, Amigo2, Msx2, Eif2b5, Adgrg7, Ap3d1, Reep6, Tonsl, Alkbh1, Rdh13, Ccdc28b, Rd3, Fat3, Ppt1, Itga6, Atp13a4, Aipl1, Tyr, Trappc2b, Smagp, Sema4a,
Reln, Adipor1, Asrgl1, Tlr4, Pcdh15, Mertk, Ercc8, Efcab14, Pigq, Clcn3, Col4a1, Gngt1, Pdcd1, Dscam, Evi5l, Cdk20, Cacna1f, Ptgr2, Rbp4, Hps3, Bmp7, Adamtsl4, Hcar1, Bcar3, Clcn2,
Orai3, Lmf1, Mab21l1, Timm50, Cfh, Hes1, Tlcd3b, Plscr1, Mtnr1a, Pdgfb, Samd7, Pax6, Bbs2, Rtbdn, Tspan12, Sod2, Lamb2, Fam151b, Vsx2, Pnpla2, Bace2, C3ar1, Elovl2, Nphp1, Mbd2,
Mitf, Ptpn6, Bcl7b, Cep76, Abca4, Lep, Cct2, Dnajc5, Slc24a1, Ccnt2, Adgrg1, Sema6a, Tmem98, Large1, Msi1, Kyat1, Bbs7, Dscaml1, Chsy1, Iqsec3, Gucy1a1, Abcb5, Ube3d, Gpr75, Mfrp,
Sv2b, Bicdl1, Ap4e1, Apoe, Kcnv2, Pmepa1, Timp3, Vldlr, Lgr4, Fmr1, Man2b1, Nlrp2, Rp1l1, Dyrk1b, Arhgap35, Garin4, Mpp4, Prkab1, Brd4, Arl3, Trim2, Bcl2, Pmel, Vps33a, Fscn2,
9930012K11Rik, Smoc1, Zfp160, Mir124a-1, Uso1, Rpgr, Pex1, Pde6d, Eml1, Apaf1, Zscan21, Nr2e3, Atoh7, Prss56, Nxnl1, Crb1, Ginm1, Ttll3, Pdgfrb, Kcnj15, Pde6b, C1qtnf5, Cc2d2a, Ppargc1a, Crocc,
Irs2, Ccl2, Tbc1d32, Mfsd2a, Map3k1, Lrat, Lpcat1, Elp1, Cln3

Exact source: MP:0003727
